# hereditary spastic paraplegia 62

Organism: Caenorhabditis elegans
Source: Alliance of Genome Resources disease annotations
Evidence codes: IEA electronic annotation

A hereditary spastic paraplegia that has material basis in mutation in the ERLIN1 gene on chromosome 10q24.

Associated genes (1):
- erl-1 (Erlin): implicated via orthology, IEA based on ERLIN1 (Hsa)

Identifier: DOID:0110813
Synonyms: autosomal recessive spastic paraplegia 62; autosomal recessive spastic paraplegia type 62; spastic paraplegia-62; SPG62
Parent terms: is a autosomal recessive disease; is a hereditary spastic paraplegia
